Neurogenic Inflammation
Homo sapiens, DisGeNET, all sources

UMLS: C0600467
Class: Injury or Poisoning

Score 0.3 or more (12):
TAC1, TACR1, TNF, APP, CALCA, CIRBP, MCAM, NGF, PNOC, POMC, PTGS2, AMN

Score 0.1 to 0.3 (4):
IL2, RXRA, TNFRSF1A, TNFRSF1B

Score below 0.1, mostly text-mined (2):
- TRPV1 (transient receptor potential cation channel subfamily V member 1)
- TRPV4 (transient receptor potential cation channel subfamily V member 4)
